# tetrapyrrole metabolic process

Organism: Rattus norvegicus
Source: Gene Ontology annotations
Aspect: biological process
Evidence codes: IEA electronic annotation; ISO sequence orthology; ISS sequence or structural similarity

The chemical reactions and pathways involving tetrapyrroles, natural pigments containing four pyrrole rings joined by one-carbon units linking position 2 of one pyrrole ring to position 5 of the next.

Genes annotated directly (2):
- Abcb6 (ATP binding cassette subfamily B member 6): involved in, ISS; IEA; ISO
- Abcg2 (ATP binding cassette subfamily G member 2): acts upstream of or within, ISO

Further genes annotated to more specific terms (47):
- Mmaa (metabolism of cobalamin associated A)
- Cox15 (cytochrome c oxidase assembly factor COX15)
- Pgrmc1 (progesterone receptor membrane component 1)
- Sptb (spectrin, beta, erythrocytic)
- Amn (amnion associated transmembrane protein)
- Mtrr (5-methyltetrahydrofolate-homocysteine methyltransferase reductase)
- Cox10 (cytochrome c oxidase assembly factor heme A:farnesyltransferase COX10)
- Ugt1a1 (UDP glucuronosyltransferase family 1 member A1)
- Blvra (biliverdin reductase A)
- Mmadhc (metabolism of cobalamin associated D)
- Hnf1a (HNF1 homeobox A)
- Tmem14cl1 (transmembrane protein 14C like 1)
- Ppox (protoporphyrinogen oxidase)
- Ank1 (ankyrin 1)
- Hmox2 (heme oxygenase 2)
- Abcc2 (ATP binding cassette subfamily C member 2)
- Hpx (hemopexin)
- Alas2 (5'-aminolevulinate synthase 2)
- Tmem14c (transmembrane protein 14C)
- Slc48a1 (solute carrier family 48 member 1)
- Slco1b2 (solute carrier organic anion transporter family member 1B2)
- Spta1 (spectrin, alpha, erythrocytic 1)
- Uros (uroporphyrinogen III synthase)
- Mtr (5-methyltetrahydrofolate-homocysteine methyltransferase)
- Cyp1a2 (cytochrome P450, family 1, subfamily a, polypeptide 2)
- Mmachc (metabolism of cobalamin associated C)
- Rsad1 (radical S-adenosyl methionine domain containing 1)
- Bdh2 (3-hydroxybutyrate dehydrogenase 2)
- Cyp1a1 (cytochrome P450, family 1, subfamily a, polypeptide 1)
- Ireb2 (iron responsive element binding protein 2)
- Atp5if1 (ATP synthase inhibitory factor subunit 1)
- Urod (uroporphyrinogen decarboxylase)
- Cpox (coproporphyrinogen oxidase)
- Fxn (frataxin)
- Alad (aminolevulinate dehydratase)
- Hmox1 (heme oxygenase 1)
- Alas1 (5'-aminolevulinate synthase 1)
- Abcb10 (ATP binding cassette subfamily B member 10)
- Cubn (cubilin)
- Fech (ferrochelatase)
- Mmab (metabolism of cobalamin associated B)
- Slc11a2 (solute carrier family 11 member 2)
- Abcd4 (ATP binding cassette subfamily D member 4)
- Flvcr1 (FLVCR choline and heme transporter 1)
- Blvrb (biliverdin reductase B)
- Hmbs (hydroxymethylbilane synthase)
- Eif2ak1 (eukaryotic translation initiation factor 2 alpha kinase 1)

Identifier: GO:0033013
Synonyms: tetrapyrrole metabolism
Parent terms: is a metabolic process
Child terms with annotated genes: porphyrin-containing compound metabolic process (40); cobalamin metabolic process (9); tetrapyrrole biosynthetic process (27); tetrapyrrole catabolic process (9)
